Organism: Homo sapiens
Source: Gene Ontology annotations
Aspect: biological process
Evidence codes: IC inferred by curator; IDA direct assay

Genes annotated directly (7):
- AXL (AXL receptor tyrosine kinase): involved in, IDA PMID:19657094
- CCL19 (C-C motif chemokine ligand 19): involved in, IDA PMID:15059845
- CCL21 (C-C motif chemokine ligand 21): involved in, IDA PMID:15059845
- CCR7 (C-C motif chemokine receptor 7): involved in, IC PMID:15059845
- CXCL12 (C-X-C motif chemokine ligand 12): involved in, IDA PMID:15059845
- GAS6 (growth arrest specific 6): involved in, IDA PMID:19657094
- LILRB1 (leukocyte immunoglobulin like receptor B1): involved in, IDA PMID:18094328

GO term: negative regulation of dendritic cell apoptotic process
Any process that stops, prevents or reduces the frequency, rate or extent of dendritic cell apoptotic process.
Identifier: GO:2000669
Parent terms: is a negative regulation of leukocyte apoptotic process; is a regulation of dendritic cell apoptotic process
Regulates: negatively regulates dendritic cell apoptotic process
